Gene list: PMC7418995-pone.0235501.s004.docx-0-Genes That Are Up-Regulated In VTE And Down-Regulated In CVD VTE CVD
Species: Homo sapiens
Database: Enrichr library Rummagene signatures
Study: PMC7418995
Set type: gene sets mined from supplementary tables of open-access papers
Resource: https://rummagene.com/

Labelled up (71):
- ZNF148 (zinc finger protein 148)
- ATP5F1C (ATP synthase F1 subunit gamma)
- AKR1C1 (aldo-keto reductase family 1 member C1)
- LAIR1 (leukocyte associated immunoglobulin like receptor 1)
- RPS21 (ribosomal protein S21)
- SREK1IP1 (SREK1 interacting protein 1)
- CD48 (CD48 molecule)
- LAIR2 (leukocyte associated immunoglobulin like receptor 2)
- ZNF22 (zinc finger protein 22)
- SCAF11 (SR-related CTD associated factor 11)
- RPS24 (ribosomal protein S24)
- DNAJB14 (DnaJ heat shock protein family (Hsp40) member B14)
- AKR1C4 (aldo-keto reductase family 1 member C4)
- NKAPD1 (NKAP domain containing 1)
- UBL5 (ubiquitin like 5)
- BBX (BBX high mobility group box domain containing)
- GZMK (granzyme K)
- ANXA1 (annexin A1)
- COPS4 (COP9 signalosome subunit 4)
- PTER (phosphotriesterase related)
- SUZ12 (SUZ12 polycomb repressive complex 2 subunit)
- TXNDC9 (thioredoxin domain containing 9)
- VRK1 (VRK serine/threonine kinase 1)
- MRPL22 (mitochondrial ribosomal protein L22)
- SMURF2 (SMAD specific E3 ubiquitin protein ligase 2)
- GZMA (granzyme A)
- COX7A2P2 (cytochrome c oxidase subunit 7A2 pseudogene 2)
- CHD1 (chromodomain helicase DNA binding protein 1)
- NAT2 (N-acetyltransferase 2)
- PTCD2 (pentatricopeptide repeat domain 2)
- KLHDC10 (kelch domain containing 10)
- MRPS33 (mitochondrial ribosomal protein S33)
- PPA2 (inorganic pyrophosphatase 2)
- NDUFB2 (NADH:ubiquinone oxidoreductase subunit B2)
- SRRD (SRR1 domain containing)
- RPS27 (ribosomal protein S27)
- P2RY14 (purinergic receptor P2Y14)
- MCTS1 (MCTS1 re-initiation and release factor)
- TMEM106B (transmembrane protein 106B)
- VAMP8 (vesicle associated membrane protein 8)
- PIGK (phosphatidylinositol glycan anchor biosynthesis class K)
- SNRPG (small nuclear ribonucleoprotein polypeptide G)
- SNRPGP15 (small nuclear ribonucleoprotein polypeptide G pseudogene 15)
- ZWILCH (zwilch kinetochore protein)
- CAPZA1 (capping actin protein of muscle Z-line subunit alpha 1)
- SLC26A2 (solute carrier family 26 member 2)
- COX7A2 (cytochrome c oxidase subunit 7A2)
- GTF2H5 (general transcription factor IIH subunit 5)
- DENND1B (DENN domain containing 1B)
- AKR1C3 (aldo-keto reductase family 1 member C3)
- PYROXD1 (pyridine nucleotide-disulphide oxidoreductase domain 1)
- ZNF292 (zinc finger protein 292)
- CRBN (cereblon)
- SLC25A36 (solute carrier family 25 member 36)
- RPS27L (ribosomal protein S27 like)
- RPS29 (ribosomal protein S29)
- NAT1 (N-acetyltransferase 1)
- UQCRQ (ubiquinol-cytochrome c reductase complex III subunit VII)
- AKR1C2 (aldo-keto reductase family 1 member C2)
- MRPS31 (mitochondrial ribosomal protein S31)
- EIF3E (eukaryotic translation initiation factor 3 subunit E)
- RWDD1 (RWD domain containing 1)
- AP1S2 (adaptor related protein complex 1 subunit sigma 2)
- GTPBP8 (GTP binding protein 8)
- COXFA4 (cytochrome c oxidase associated subunit FA4)
- ZNF654 (zinc finger protein 654)
- LGALS3 (galectin 3)
- PSMC6 (proteasome 26S subunit, ATPase 6)
- SNX4 (sorting nexin 4)
- NDUFB1 (NADH:ubiquinone oxidoreductase subunit B1)
- TTC33 (tetratricopeptide repeat domain 33)
